Organism: Homo sapiens
Source: Enrichr library DisGeNET
Set type: genes associated with a disease
Resource: https://www.disgenet.org

Genes (12):
RNF19A PLPBP ALDH7A1 POLDIP2 GRAP2 AIMP2 MAPK1 GLUL TRS-AGA2-3 MAPK14 SLC13A5 CRK

Set: EPILEPSY, PYRIDOXINE-DEPENDENT
